Organism: Homo sapiens
Source: Harmonizome dataset Pathway Commons Protein-Protein Interactions
Set type: interacting protein
Association: protein-protein associations from low-throughput or high-throughput protein-protein interaction data
Measurement: association by data aggregation

Genes (75):
- ITIH2 (inter-alpha-trypsin inhibitor heavy chain 2)
- IGHG2 (immunoglobulin heavy constant gamma 2 (G2m marker))
- FGA (fibrinogen alpha chain)
- IGFALS (insulin like growth factor binding protein acid labile subunit)
- APCS (amyloid P component, serum)
- ITIH4 (inter-alpha-trypsin inhibitor heavy chain 4)
- KNG1 (kininogen 1)
- HNF4A (hepatocyte nuclear factor 4 alpha)
- APOM (apolipoprotein M)
- GCC2 (GRIP and coiled-coil domain containing 2)
- SELENOS (selenoprotein S)
- C4BPB (complement component 4 binding protein beta)
- CFB (complement factor B)
- APOC1 (apolipoprotein C1)
- APOC3 (apolipoprotein C3)
- LAMA1 (laminin subunit alpha 1)
- LUM (lumican)
- UBE2L3 (ubiquitin conjugating enzyme E2 L3)
- GC (GC vitamin D binding protein)
- KLC1 (kinesin light chain 1)
- APOC2 (apolipoprotein C2)
- ALB (albumin)
- SAA4 (serum amyloid A4, constitutive)
- SHBG (sex hormone binding globulin)
- COL6A6 (collagen type VI alpha 6 chain)
- AMBP (alpha-1-microglobulin/bikunin precursor)
- HPR (haptoglobin-related protein)
- KIAA0753 (KIAA0753)
- TTR (transthyretin)
- APOA1 (apolipoprotein A1)
- C3 (complement C3)
- DNA2 (DNA replication helicase/nuclease 2)
- C4BPA (complement component 4 binding protein alpha)
- APOE (apolipoprotein E)
- TRIM33 (tripartite motif containing 33)
- VKORC1 (vitamin K epoxide reductase complex subunit 1)
- AHSG (alpha 2-HS glycoprotein)
- ITIH1 (inter-alpha-trypsin inhibitor heavy chain 1)
- PON3 (paraoxonase 3)
- C6 (complement C6)
- C1S (complement C1s)
- DUOX1 (dual oxidase 1)
- HRG (histidine rich glycoprotein)
- APOA2 (apolipoprotein A2)
- EPYC (epiphycan)
- PLG (plasminogen)
- F2 (coagulation factor II, thrombin)
- CLU (clusterin)
- SERPINA1 (serpin family A member 1)
- KIRREL1 (kirre like nephrin family adhesion molecule 1)
- COL4A1 (collagen type IV alpha 1 chain)
- FGB (fibrinogen beta chain)
- HP (haptoglobin)
- C1R (complement C1r)
- FN1 (fibronectin 1)
- A1BG (alpha-1-B glycoprotein)
- SPTLC2 (serine palmitoyltransferase long chain base subunit 2)
- PON1 (paraoxonase 1)
- IGLC2 (immunoglobulin lambda constant 2)
- PROS1 (protein S)
- C4A (complement C4A (Chido/Rodgers blood group))
- VTN (vitronectin)
- CFH (complement factor H)
- ORM2 (orosomucoid 2)
- C9 (complement C9)
- LBP (lipopolysaccharide binding protein)
- ASPM (assembly factor for spindle microtubules)
- A2M (alpha-2-macroglobulin)
- OPTN (optineurin)
- CP (ceruloplasmin)
- SERPIND1 (serpin family D member 1)
- FGG (fibrinogen gamma chain)
- APOA4 (apolipoprotein A4)
- IGLL5 (immunoglobulin lambda like polypeptide 5)
- CD5L (CD5 molecule like)

Set: SAA2
serum amyloid A2.  (NCBI Entrez Gene Database, 6289)
Link: http://www.ncbi.nlm.nih.gov/gene/6289
